# NONMMUG020822

Organism: Mus musculus
Source: miEAA, NPInter mature

microRNAs (8):
mmu-miR-153-3p, mmu-miR-299a-5p, mmu-miR-324-5p, mmu-miR-342-3p, mmu-miR-384-3p, mmu-miR-448-3p, mmu-miR-670-3p, mmu-miR-758-3p
